Relations of Homo sapiens TMEM37 in MSigDB transcription factor motif sets, through Pathway Commons

TMEM37 has its expression controlled by AR; HNF1A; STAT3.